# TG(15:0/18:1(11Z)/20:2n6)

Organism: Homo sapiens
Source: Harmonizome dataset HMDB Metabolites of Enzymes
Set type: metabolite
Association: protein-metabolite associations by manual literature curation
Measurement: association by literature curation

Genes (34):
DGAT2 CD36 SLC27A1 PLB1 PNLIP LIPE MOGAT2 MGLL CETP MOGAT1 LIPF APOC3 PNLIPRP2 APOE PNLIPRP1 MTTP LPL APOA4 LIPA APOA1 CEL P4HB PNPLA4 APOB CPT2
APOA5 LIPG PNPLA3 DGAT1 MOGAT3 LIPC CPT1A CPT1B CES1

Link: http://www.hmdb.ca/metabolites/HMDB43237
